Kinase: MLK4 (mitogen-activated protein kinase kinase kinase 21)
Species: Homo sapiens
Database: KEA3, The Kinase Library library
Content: substrates predicted from peptide-array kinase motifs

Predicted substrates (824):
TRIP12, PRCC, EFR3B, FOXK2, JUP, MYH6, GIGYF2, TNS3, PLD2, LRCH1, CIC, NOTCH4, BDP1, GOLM2, CCSER1, EIF3D, ZNF592, STUB1, PGBD3, SND1, NRF1, OPRM1, ARID1A, ATRX, CTDP1,
CCDC8, CHGB, BUB3, SRRM2, EBNA1BP2, NF1, TRAF3, SYT4, PLXNA3, SRPK1, PAK2, PLXNB2, NUP107, ZAP70, TUBB3, CPSF6, DERL1, ASXL2, CHEK2, PALS1, ZC3H13, PALM2AKAP2, OSBPL1A, PEX16, PLXNA2,
YIPF5, LMO7, ELF1, DHX15, ASPM, ACTB, MAP4K2, PKP1, CDKL5, AFF4, SERF2, BUD13, BAIAP2L1, PHLPP1, NAA38, GNAI1, NOL10, CDK12, DGKG, SYNM, CENPA, MORC3, CDKN1A, PER1, SFPQ,
GAREM1, ZCCHC17, MYO9B, DCUN1D5, TNRC6C, TRPM7, RCN2, PRR12, SNAP25, BLM, ZC3H14, SCAF1, PTMA, TRPM4, RSRC1, CREB1, NKX3-1, LMCD1, PLEC, SETD2, CHD1, CPSF7, TFPT, APIP, VANGL1,
IRS2, STX6, EEF2K, RCC1, WDR11, CLINT1, DDX56, RRP15, TRIOBP, CTDSPL, SLU7, TRIM9, LSR, MYH2, ZBTB21, MIS18BP1, VRK2, SSX2IP, TP63, RPS11, SETD1B, SSH1, SF3B2, GRB2, GJA1,
MAP7D3, ACIN1, EML3, INTS9, IGFBP3, TOR4A, CCDC85C, ACTC1, ABCC9, MIS18A, LASP1, CASS4, TRA2B, LRPPRC, TMEM38A, IMMT, ATF2, FHDC1, SRC, STK4, RALGAPB, DYNC1H1, ENTR1, FRYL, HNRNPC,
ZMYM3, CBX8, PGRMC1, AKAP6, FYB1, SYNE2, CLMN, OBI1, LMBRD2, NOC2L, MYH13, FAM131B, METAP2, KIF21A, BRD2, RASSF1, CCNH, CTNNB1, TAX1BP1, TNFRSF18, SLCO4A1, CDR2L, PLXNB1, SPEN, ABCF2,
ODF2, TRAT1, EIF3A, TTC7A, DDX54, FGF2, PRLR, F2R, CAV2, KIN, PTGDR2, LIMA1, LDHA, HSP90AB1, DCP1A, LARP1B, PEAK1, EPHA2, NOS3, ATN1, FLNC, PDCD11, PPM1H, BRD1, SAP30BP,
PREX1, CBX4, CDC37, SEPHS1, DIAPH1, GIT1, DMAP1, EP400, FMNL2, CDCA2, AKTIP, MKI67, MAP7, ECT2, CSNK2A2, SLC12A7, PIP4K2A, ZNF638, KIF20A, DOT1L, SLC4A1AP, PDE3A, MYCT1, SLTM, SH2D4A,
ERCC5, PEAR1, FIP1L1, CDK13, SV2A, UTP15, CENPC, PTPRB, FN1, SCRIB, RAI14, RBM26, SYNPO2, ARHGAP11A, ZNF830, KCNJ8, AMPD2, FOXK1, PLK1, CKAP2, IP6K1, SYT11, TBC1D31, LPP, ATP2B1,
SLC12A2, PKD2, TAF6L, FRMD8, ARHGEF2, CYS1, TACC2, PEBP1, DBN1, EPB41L4A, FARP2, AKAP12, SEMA4C, KMT2A, KLF10, IRF5, TP53, PPM1G, CTR9, SYTL4, CAMSAP2, CORO1B, DLGAP5, ARHGAP19, ZRANB2,
SQSTM1, GNAT1, KIF11, PDHA2, FTSJ1, UIMC1, TNIK, CTSD, SLC9A1, CENPT, TRA2A, GPATCH8, HINT1, HPS5, STK3, MARVELD2, FANCB, ZNF407, EPB41, SART1, SNAPC5, ATP2B2, CABIN1, HNRNPA1, PPP1R12C,
ADCY9, FLNA, APTX, NEBL, HCK, XPA, TUT7, SRSF4, HSPA4, KDM1A, KCNA5, YAP1, GMPS, SMARCD3, MYL9, TOR1AIP1, MICALL1, GNAT2, TUBB4A, LLGL1, TBC1D5, DKC1, RBM14, PLXNA4, SRPK2,
NOPCHAP1, UPK3BL1, LUC7L2, RASIP1, RBM25, PPP4R3B, PRKDC, RIF1, KIAA1328, STX4, SLC4A1, LY75, MYBBP1A, ASAP3, RET, PACSIN2, PNP, EIF4B, TUBB2B, BIVM-ERCC5, PPIP5K2, EIF4G1, NUP35, KIAA1143, SGIP1,
TRMO, NUMA1, STAU2, KCNJ12, RSL1D1, C2CD2L, WIPF2, CTNNA1, DLGAP1, KATNIP, CD5, EPS8, TGM2, BAD, RASGEF1A, SVIL, ARHGAP18, IFI16, HMGB1, SNX11, INPPL1, FMNL3, ILF3, RPP30, PLEKHG4,
PPP1R12A, EPB41L2, UFD1, PCM1, MAPK1, TAF2, SMN2, CCAR2, PLD1, BEST3, TSPYL2, TERF2, MAP2K2, CHAT, DDX46, NMNAT1, SNRK, NAT10, KCNQ1, ZIC5, USP32, INCENP, MTX3, NOP2, FAM110A,
CDK17, EHBP1, PPHLN1, YBX3, CUL4B, SF3B1, BOD1L1, VPS13B, TRIP13, KCNK12, PPP6R3, RAB11FIP3, HCN1, ATP2B4, TBX3, PHF3, GSDMC, MYO3A, DYNC1LI2, MAD1L1, SLC18A2, MET, DNTTIP2, NLGN4X, CLIC1,
MYH1, KIF2C, WDR55, SUPT16H, SCAF11, SRSF2, TCP11L1, ANKRD17, GNA15, CENPF, ZIC2, SNW1, XK, TRMT10A, EIF2S2, AHNAK, AKAP8, SP1, ZRSR2, VDR, DGKD, PIMREG, PDXDC1, SASH1, MFF,
CDCA5, CCR5, PRR15L, PPFIBP1, AKAP8L, NARS1, RASA1, GOLGB1, PKMYT1, ARHGDIA, ANK3, SP100, CAMSAP1, PRKD2, UBA7, AGO2, CWF19L2, TRMT11, NEDD4, THOC1, SF1, RPS14, NCF4, AQP9, SUDS3,
MXRA7, JAK1, CENPK, KIT, MCMBP, MLLT3, LEO1, TMPO, KIF14, UNK, LMNB1, KIF3A, PTPN7, BCCIP, CASR, MYBPC1, COQ9, KRI1, ADD1, ADSL, PLCG1, BLVRA, MAP1S, SPTB, PPIL4,
NFE2L2, DUS2, MIGA2, BAZ1A, LDHC, CD6, CERT1, WAPL, PSEN1, CFTR, FLYWCH2, STK26, TCF25, CHD4, SIPA1L1, ORC2, DHX8, COBLL1, GNAI2, SLC20A1, KAT7, FKBP15, SEC62, CEP170, C2CD2,
IRS4, FLYWCH1, ZNF507, IDH1, NKTR, LDHB, EFR3A, OTUD5, PBRM1, STAM2, GPKOW, PIKFYVE, TUBB2A, VTN, TJP2, TNS4, SLC25A3, PTPRA, MLLT1, KIDINS220, PHIP, FYN, MAP3K3, ADORA2A, CAMSAP3,
CORO1A, ABLIM2, PLIN5, C3AR1, MCM2, ROCK2, FLOT1, SLC6A4, LBR, MAP4, MYH9, SCNM1, RPS27L, PKP2, TTN, PRM2, CTNND1, THOC5, CHAF1A, PYGO2, MDC1, FXR2, POLDIP3, WDR20, ERC1,
TBC1D4, SACK1H, WDR91, TUBB4B, ARHGAP17, NOP58, ZGPAT, SNAP23, TNS2, UVRAG, RCOR1, PFKFB2, SRSF7, RRP1B, CLDN4, ADRA1D, LMNA, STK38, CDC42BPA, CDCA7, IRS1, MCM4, TBC1D2B, NECTIN3, CSPG4,
TCEA1, CD36, GYPC, RNF34, PTGES3, MYO18A, LMNB2, VASP, PTDSS1, MLF2, HASPIN, FERMT3, RBM34, ATP8B1, HIPK2, BCL11B, RNMT, PUM1, CSDE1, ERCC6L, SYNGAP1, PPIA, EDF1, NAB2, RASAL2,
DHX16, TICRR, FXR1, HERC1, ZIC1, TSC1, KCNMB4, IDH2, POLR2E, PTEN, EIF5B, KPNA2, MAPK3, GIT2, CHD7, WNK1, MADD, SPTAN1, COBL, NES, CHMP1A, ZDHHC5, CDC25A, FAM219A, ARVCF,
SMARCC2, PRP4K, HOXA9, BANF1, ORAI1, ANK2, GNAI3, DIP2B, ASMTL, FAM133B, QKI, HSP90B1, CBX3, LRCH2, YES1, KTN1, MAST3, ABCC5, AKAP7, HNRNPA3, MYPN, TSC2, RANGAP1, KHSRP, MYH7,
NELFE, CEP170B, NIFK, RANBP2, SRSF5, TCEAL2, ACTG1, LYN, JUNB, LDHAL6A, LETM1, POLD3, FRMD4B, CHD1L, PIK3C2A, SNRPC, GNAT3, ROCK1, PRKCA, TUBB8, RAD54B, REPS1, NCOR1, EEPD1, NUCKS1,
ZNF106, PHC3, ADCY5, BARD1, TGM1, ACTA1, TUBB, NCAPH2, AGL, SLC10A2, HOOK2, TSPAN10, DEF6, DBNL, DDX10, FRK, AVPR1A, HNRNPA2B1, SPN, TJP1, EML4, SMIM1, DPF2, ARHGEF11, BEND3,
NAP1L5, PPP1R18, USP47, DRD2, ESF1, HSP90AA1, CDK16, ANLN, ZNF608, GFI1, LEMD3, DVL3, CASKIN2, MTCL2, HSPB1, BMS1, SRRM1, NFXL1, RBSN, TOPORS, POLDIP2, PRRC2A, CLK3, SMN1, CYTH3,
PDGFRA, PHF8, ACTA2, RSF1, PAK1, SLC12A5, CEP152, SEC16A, RBL2, SLC45A4, UNC13D, PTPN6, RPS27, EFCAB14, EVA1B, HDGFL2, STEAP1, AHR, TCOF1, THRAP3, TUBB6, GCN1, CDC6, MYO5B, TCF3,
HSPE1, ZSWIM8, SMC4, PDLIM3, DTNA, RANBP10, PLXNA1, YTHDC1, SIPA1L2, FXYD1, XRN1, TTBK1, BIRC6, PDHA1, HNRNPU, PACSIN3, RNF213, RBM8A, VPS72, CDC27, SHC1, SLC2A13, SRSF8, STK38L, TERF2IP,
SRPK3, SPAG9, TSC22D4, AFAP1L2, ARHGEF26, SORBS3, HIRIP3, LTB4R, CALD1, PHF6, EP300, OSBPL11, LDB1, NUMB, ZNF24, DYNLT1, FGD3, HNRNPUL2, LCK, TNRC6B, ACTG2, BCL10, ABHD11, FASN
